Organism: Rattus norvegicus
Source: Rat Genome Database disease ontology annotations
Evidence codes: ISO sequence orthology

Genes annotated directly (167):
- Vrk1: ISO from ClinVar PMID:25741868
- Etv4: ISO from ClinVar PMID:38922859
- Arl4d: ISO from ClinVar PMID:38922859
- Ccdc43: ISO from ClinVar PMID:38922859
- Dlx4: ISO from ClinVar PMID:38922859
- Pms2: ISO from ClinVar PMID:10037723; ISO from ClinVar PMID:10479499; ISO from ClinVar PMID:11574484; 2 more
- Kash5: ISO from ClinVar PMID:25741868
- Fancm: ISO from ClinVar PMID:17576681; ISO from ClinVar PMID:25741868
- Sgca: ISO from ClinVar PMID:38922859
- Raf1: ISO from ClinVar PMID:17603482
- Msh5: ISO from ClinVar; ISO from ClinVar PMID:25741868
- Epx: ISO from ClinVar PMID:38922859
- Slx4: ISO from ClinVar PMID:22401137
- Lrrc41: ISO from ClinVar PMID:25741868
- Tmem132e: ISO from ClinVar PMID:25741868
- Brip1: ISO from ClinVar PMID:11301010; ISO from ClinVar PMID:16116423; ISO from ClinVar PMID:35980532; 2 more
- Smad4: ISO from ClinVar PMID:25741868
- Brca1: ISO from OMIM; ISO from ClinVar PMID:10026184; ISO from ClinVar PMID:10090482; 191 more
- Fancd2os: ISO from ClinVar PMID:25741868
- Chd1l: ISO from ClinVar PMID:25741868
- Mre11: ISO from ClinVar PMID:11196167; ISO from ClinVar PMID:20805886; ISO from ClinVar PMID:23912341
- Palb2: ISO from OMIM; ISO from ClinVar PMID:100849; ISO from ClinVar PMID:16199547; 22 more
- Tyr: ISO from ClinVar PMID:18463683
- Spop: ISO from ClinVar PMID:38922859
- Cfap97d1: ISO from ClinVar PMID:38922859
- Rad51d: ISO from ClinVar PMID:10749867 | susceptibility, ISO from OMIM
- Cdk20: ISO from ClinVar PMID:25741868
- Abraxas1: ISO from ClinVar PMID:25741868
- Pyy: ISO from ClinVar PMID:38922859
- Cyp11b2 (cytochrome P450, family 11, subfamily b, polypeptide 2): ISO from ClinVar PMID:20529578
- Rad50: ISO from ClinVar PMID:16199547; ISO from ClinVar PMID:16385572; ISO from ClinVar PMID:18281469
- Ubtf: ISO from ClinVar PMID:38922859
- Kat7: ISO from ClinVar PMID:38922859
- Pyroxd1: ISO from ClinVar PMID:25741868
- Epcam: ISO from ClinVar PMID:25741868
- Fance: ISO from ClinVar PMID:25741868
- Fbxo11 (F-box protein 11): ISO from ClinVar PMID:12376507
- Fam171a2: ISO from ClinVar PMID:38922859
- Tmem92 (transmembrane protein 92): ISO from ClinVar PMID:38922859
- Itga2b (integrin subunit alpha 2b): ISO from ClinVar PMID:38922859
- Cdk12: ISO from ClinVar PMID:24728327; ISO from ClinVar PMID:25741868
- Tp53: ISO from ClinVar PMID:10089074; ISO from ClinVar PMID:10411893; ISO from ClinVar PMID:10432928; 25 more
- Nmt1: ISO from ClinVar PMID:38922859
- Chek2: ISO from ClinVar PMID:10617473; ISO from ClinVar PMID:12454775; ISO from ClinVar PMID:29596542; 27 more
- Stk11: ISO from ClinVar PMID:10429654; ISO from ClinVar PMID:11430832
- Aopep: ISO from ClinVar PMID:25741868
- Cdh1: ISO from ClinVar PMID:10896919; ISO from ClinVar PMID:11196175
- A1cf: ISO from ClinVar PMID:25741868
- Atm: ISO from ClinVar PMID:100011; ISO from ClinVar PMID:10023947; ISO from ClinVar PMID:10330348; 30 more
- Tert: ISO from ClinVar PMID:25741868
- Snx11: ISO from ClinVar PMID:38922859
- Coil: ISO from ClinVar PMID:38922859
- Npepps: ISO from ClinVar PMID:38922859
- Hoxb4: ISO from ClinVar PMID:38922859
- Acsf2: ISO from ClinVar PMID:38922859
- Mpp3: ISO from ClinVar PMID:38922859
- Lztr1: ISO from ClinVar PMID:25741868
- Tex14: ISO from ClinVar; ISO from ClinVar PMID:25741868
- C8h11orf65: ISO from ClinVar PMID:100011; ISO from ClinVar PMID:10023947; ISO from ClinVar PMID:10330348; 12 more
- Rad51: ISO from ClinVar PMID:25741868
- Flcn: ISO from ClinVar PMID:25741868
- Igf2bp1: ISO from ClinVar PMID:38922859
- Nr5a1: ISO from ClinVar PMID:17656604; ISO from ClinVar PMID:22028768; ISO from ClinVar PMID:25741868
- Flna: ISO from ClinVar PMID:25741868
- Ankfn1: ISO from ClinVar PMID:38922859
- Adam11: ISO from ClinVar PMID:38922859
- Atxn7l3: ISO from ClinVar PMID:38922859
- Arf2: ISO from ClinVar PMID:38922859
- Rad51b: ISO from ClinVar PMID:25741868
- Msh4: ISO from ClinVar; ISO from ClinVar PMID:25741868; ISO from ClinVar PMID:35090489
- Abi3: ISO from ClinVar PMID:38922859
- Ankrd31: ISO from ClinVar PMID:25741868
- Sp6: ISO from ClinVar PMID:38922859
- Hoxb7: ISO from ClinVar PMID:38922859
- Scpep1: ISO from ClinVar PMID:38922859
- Aim2: ISO from ClinVar PMID:25741868
- Mir10a (microRNA 10a): ISO from ClinVar PMID:38922859
- Kif18b: ISO from ClinVar PMID:38922859
- Zfp652: ISO from ClinVar PMID:38922859
- Exo1: ISO from ClinVar PMID:25741868
- Bard1: ISO from ClinVar PMID:11807980; ISO from ClinVar PMID:12832489
- Ret: ISO from ClinVar PMID:10646792
- Nags: ISO from ClinVar PMID:38922859
- Mlh1 (mutL homolog 1): ISO from ClinVar PMID:08808596; ISO from ClinVar PMID:10037723; ISO from ClinVar PMID:28514183; 11 more
- Fancc: ISO from ClinVar PMID:25741868
- Prdm9: ISO from ClinVar PMID:25741868
- Xrcc2: ISO from ClinVar PMID:25741868
- Atp5mc1: ISO from ClinVar PMID:38922859
- Gdf9: ISO from ClinVar; ISO from ClinVar PMID:25741868
- Acbd4 (acyl-CoA binding domain containing 4): ISO from ClinVar PMID:38922859
- Samd14: ISO from ClinVar PMID:38922859
- Meox1: ISO from ClinVar PMID:38922859
- Mme: ISO from ClinVar PMID:25741868
- Phb1: ISO from ClinVar PMID:38922859
- Hoxb3: ISO from ClinVar PMID:38922859
- Figla (folliculogenesis specific bHLH transcription factor): ISO from ClinVar PMID:25741868
- Rnf43: ISO from ClinVar PMID:38922859
- Tnnt2 (troponin T2, cardiac type): ISO from ClinVar PMID:10085122
- Nog: ISO from ClinVar PMID:38922859
- Fhit: ISO from ClinVar PMID:25741868
- Dusp3: ISO from ClinVar PMID:38922859
- Jak2: ISO from ClinVar PMID:25741868
- Tacc3: ISO from ClinVar PMID:25741868
- Prr15l: ISO from ClinVar PMID:38922859
- Cbs: ISO from ClinVar PMID:10462600
- Wwox: ISO from ClinVar PMID:25741868
- Zar1l: ISO from ClinVar PMID:25741868; ISO from ClinVar PMID:28492532
- Tac4: ISO from ClinVar PMID:38922859
- Nisch: ISO from ClinVar PMID:25741868
- Ercc6: ISO from ClinVar PMID:25741868
- Tmem106a: ISO from ClinVar PMID:19894111
- Tg: ISO from ClinVar PMID:25741868
- Nf1: ISO from ClinVar PMID:10336779; ISO from ClinVar PMID:10712197; ISO from ClinVar PMID:11857752
- Nme1: ISO from ClinVar PMID:38922859
- Atr: ISO from ClinVar PMID:38348036
- Ppp1r9b: ISO from ClinVar PMID:38922859
- Abcc3: ISO from ClinVar PMID:38922859
- Gpatch8: ISO from ClinVar PMID:38922859
- Setbp1 (SET binding protein 1): ISO from ClinVar PMID:16199547
- Msh2: ISO from ClinVar PMID:10024676; ISO from ClinVar PMID:32926152; ISO from ClinVar PMID:32941469; 9 more
- Pgrmc1: ISO from ClinVar; ISO from ClinVar PMID:25741868
- Tom1l1: ISO from ClinVar PMID:38922859
- Tmem101: ISO from ClinVar PMID:38922859
- Ercc8: ISO from ClinVar PMID:25741868
- Msh6: ISO from ClinVar PMID:10413423; ISO from ClinVar PMID:10508506; ISO from ClinVar PMID:11709755; 10 more
- Bmpr2 (bone morphogenetic protein receptor type 2): ISO from ClinVar PMID:18356561; ISO from ClinVar PMID:28492532
- Spata32: ISO from ClinVar PMID:38922859
- Hoxb13: ISO from ClinVar PMID:15964834
- Lrp12: ISO from ClinVar PMID:25741868
- Col2a1 (collagen type II alpha 1 chain): ISO from ClinVar PMID:25741868
- Tob1: ISO from ClinVar PMID:38922859
- Fmn1: ISO from ClinVar PMID:21822267
- Rad54l: ISO from ClinVar PMID:25741868
- Sppl2c: ISO from ClinVar PMID:38922859
- Ankrd40: ISO from ClinVar PMID:38922859
- Nobox: ISO from ClinVar PMID:17701902
- Calcoco2: ISO from ClinVar PMID:38922859
- Men1 (menin 1): ISO from ClinVar PMID:22936661
- Ppp2r2a: ISO from ClinVar PMID:25741868
- Slc25a39: ISO from ClinVar PMID:38922859
- Eif2b5: ISO from ClinVar PMID:11704758
- Myo7a: ISO from ClinVar PMID:21436283
- Dgke: ISO from ClinVar PMID:38922859
- Brca2: ISO from OMIM; ISO from ClinVar PMID:1; ISO from ClinVar PMID:10091212; 178 more
- Mtmr4: ISO from ClinVar PMID:38922859
- Foxl2: ISO from ClinVar; ISO from ClinVar PMID:24728327
- Higd1b: ISO from ClinVar PMID:38922859
- Fancd2: ISO from ClinVar PMID:17436244; ISO from ClinVar PMID:17576681; ISO from ClinVar PMID:25741868
- Pten: ISO from ClinVar PMID:10076877; ISO from ClinVar PMID:10555148; ISO from ClinVar PMID:16773562; 1 more
- Ccng1: ISO from ClinVar PMID:25741868
- Rint1: ISO from ClinVar PMID:25050558; ISO from ClinVar PMID:25741868
- Polq: ISO from ClinVar PMID:25741868
- Ep300: ISO from ClinVar PMID:25741868
- Hexim1 (HEXIM P-TEFb complex subunit 1): ISO from ClinVar PMID:38922859
- Rad51c: ISO from OMIM; ISO from ClinVar PMID:122156; ISO from ClinVar PMID:12442171; 1 more
- Recql: ISO from ClinVar PMID:25741868
- Or4d2b: ISO from ClinVar PMID:38922859
- Hoxb1: ISO from ClinVar PMID:38922859
- Ncam1: ISO from ClinVar PMID:25741868
- Blm: ISO from ClinVar PMID:16199547; ISO from ClinVar PMID:17407155
- Wnt3: ISO from ClinVar PMID:38922859
- Axl: ISO from ClinVar PMID:25741868
- Cox11: ISO from ClinVar PMID:38922859
- Nbn: ISO from ClinVar PMID:10398434; ISO from ClinVar PMID:11325820; ISO from ClinVar PMID:16199547; 1 more
- Nalf1: ISO from ClinVar PMID:25741868
- Col1a1: ISO from ClinVar PMID:38922859
- Cacna1g: ISO from ClinVar PMID:38922859

Genes annotated directly: ISO from ClinVar (13):
- Amhr2 (anti-Mullerian hormone receptor type 2)
- Bmp15 (bone morphogenetic protein 15)
- Fshr (follicle stimulating hormone receptor)
- Magt1 (magnesium transporter 1)
- Fry (FRY microtubule binding protein)
- Smc1b (structural maintenance of chromosomes 1B)
- Hfm1 (helicase for meiosis 1)
- Polr2c (RNA polymerase II subunit C)
- Rxfp2 (relaxin family peptide receptor 2)
- Sohlh1 (spermatogenesis and oogenesis specific basic helix-loop-helix 1)
- Amh (anti-Mullerian hormone)
- Fndc8 (fibronectin type III domain containing 8)
- Spidr (scaffold protein involved in DNA repair)

Disease: hereditary breast ovarian cancer syndrome
A syndrome characterized by the higher than normal tendency associated with BRCA1 and BRCA2 to develop breast and ovarian cancers in genetically related families.
Identifier: DOID:5683
Synonyms: BRCA1- and BRCA2-associated hereditary breast and ovarian cancer; breast and/or ovarian cancer; breast and ovarian cancer syndrome; BROVCA1; BROVCA2; BROVCA3
Parent terms: is a autosomal dominant disease; is a breast cancer; is a ovarian cancer; is a Hereditary Neoplastic Syndromes
